Chaetodipus goldmani: curated Gene Ontology annotations
Source: UniProt-GOA
Evidence codes: ISS sequence or structural similarity

mitochondrial inner membrane (cellular component, GO:0005743)
- MT-CYB (Cytochrome b): located in, ISS
